Factor: Trps1 (transcriptional repressor GATA binding 1)
Species: Mus musculus
Database: ChIP-Atlas target genes
Method: ChIP-seq peaks within 1 kb of the transcription start site, averaged over public experiments; at most 1,000 genes are listed

Genes ranked by mean peak score (61):
- Map3k2 (mitogen-activated protein kinase kinase kinase 2)
- Ankrd1 (ankyrin repeat domain 1)
- Syt8 (synaptotagmin VIII)
- Smim11 (small integral membrane protein 11)
- Oasl1 (2'-5' oligoadenylate synthetase-like 1)
- Krtap4-16 (keratin associated protein 4-16)
- Csf2 (colony stimulating factor 2 (granulocyte-macrophage))
- Sde2 (SDE2 telomere maintenance homolog (S. pombe))
- Igsf9 (immunoglobulin superfamily, member 9)
- 1110002E22Rik (RIKEN cDNA 1110002E22 gene)
- Il22ra1 (interleukin 22 receptor, alpha 1)
- Stam (signal transducing adaptor molecule (SH3 domain and ITAM motif) 1)
- Ulbp1 (UL16 binding protein 1)
- Tars1 (threonyl-tRNA synthetase 1)
- Sh3d19 (SH3 domain protein D19)
- Rbbp8nl (RBBP8 N-terminal like)
- Cox7a1 (cytochrome c oxidase subunit 7A1)
- Upp1 (uridine phosphorylase 1)
- Spty2d1 (SPT2 chromatin protein domain containing 1)
- C130073F10Rik (RIKEN cDNA C130073F10 gene)
- Tmem63a (transmembrane protein 63a)
- Trps1 (transcriptional repressor GATA binding 1)
- Srsf1 (serine and arginine-rich splicing factor 1)
- Atf3 (activating transcription factor 3)
- Rdm1 (RAD52 motif 1)
- Epb41l1 (erythrocyte membrane protein band 4.1 like 1)
- Crebzf (CREB/ATF bZIP transcription factor)
- Glipr1 (GLI pathogenesis related 1)
- Ublcp1 (ubiquitin-like domain containing CTD phosphatase 1)
- Sh3tc1 (SH3 domain and tetratricopeptide repeats 1)
- C3ar1 (complement component 3a receptor 1)
- Aebp2 (AE binding protein 2)
- Ctcf (CCCTC-binding factor)
- Dynap (dynactin associated protein)
- Smim3 (small integral membrane protein 3)
- Bin1 (bridging integrator 1)
- Rrm2 (ribonucleotide reductase M2)
- Nppb (natriuretic peptide type B)
- Dnajb6 (DnaJ heat shock protein family (Hsp40) member B6)
- Eef1a1 (eukaryotic translation elongation factor 1 alpha 1)
- Cldn4 (claudin 4)
- Cdt1 (chromatin licensing and DNA replication factor 1)
- Uqcrq (ubiquinol-cytochrome c reductase, complex III subunit VII)
- Prss52 (serine protease 52)
- Pou2f3 (POU domain, class 2, transcription factor 3)
- Enthd1 (ENTH domain containing 1)
- Pgk1 (phosphoglycerate kinase 1)
- Zfp524 (zinc finger protein 524)
- Itgb2 (integrin beta 2)
- Fiz1 (Flt3 interacting zinc finger protein 1)
- Nt5dc3 (5'-nucleotidase domain containing 3)
- Map2k1 (mitogen-activated protein kinase kinase 1)
- Atg4d (autophagy related 4D, cysteine peptidase)
- Gcnt3 (glucosaminyl (N-acetyl) transferase 3, mucin type)
- Ado (2-aminoethanethiol dioxygenase)
- Spata31e2 (spermatogenesis associated 31 subfamily E member 2)
- Vkorc1 (vitamin K epoxide reductase complex, subunit 1)
- Ccna2 (cyclin A2)
- Tcf3 (transcription factor 3)
- Runx1 (runt related transcription factor 1)
- Dspp (dentin sialophosphoprotein)
